# AA amyloidosis

Organism: Homo sapiens
Source: Human Phenotype Ontology gene annotations

Extracellular tissue deposition of fibrils that are composed of fragments of and/or intact serum amyloid A protein, a hepatic acute phase reactant.

Genes with this phenotype in their diseases (16):
- ERAP1 (endoplasmic reticulum aminopeptidase 1): Behçet disease (ORPHA:117, occasional)
- IL23R (interleukin 23 receptor): Behçet disease (ORPHA:117, occasional)
- TLR4 (toll like receptor 4): Behçet disease (ORPHA:117, occasional)
- HLA-B (major histocompatibility complex, class I, B): Behçet disease (ORPHA:117, occasional)
- IL10 (interleukin 10): Behçet disease (ORPHA:117, occasional)
- KLRC4 (killer cell lectin like receptor C4): Behçet disease (ORPHA:117, occasional)
- IFNGR1 (interferon gamma receptor 1): Behçet disease (ORPHA:117, occasional)
- CCR1 (C-C motif chemokine receptor 1): Behçet disease (ORPHA:117, occasional)
- FAS (Fas cell surface death receptor): Behçet disease (ORPHA:117, occasional)
- MEFV (MEFV innate immunity regulator, pyrin): Behçet disease (ORPHA:117, occasional)
- UBAC2 (UBA domain containing 2): Behçet disease (ORPHA:117, occasional)
- TNFRSF1A (TNF receptor superfamily member 1A): TNF receptor 1-associated periodic fever syndrome (OMIM:142680, 16/158)
- IL12A-AS1 (IL12A antisense RNA 1): Behçet disease (ORPHA:117, occasional)
- STAT4 (signal transducer and activator of transcription 4): Behçet disease (ORPHA:117, occasional)
- C4A (complement C4A (Chido/Rodgers blood group)): Behçet disease (ORPHA:117, occasional)
- IL12A (interleukin 12A): Behçet disease (ORPHA:117, occasional)

Identifier: HP:4000041
Parent terms: is a Amyloid deposition
